# abnormal vestibulocochlear ganglion morphology

Organism: Mus musculus (genes given as human orthologs)
Source: Harmonizome dataset MPO Gene-Phenotype Associations
Set type: phenotype
Association: gene-phenotype associations from phenotyping studies of knockout mice
Measurement: association by various assays depending on phenotype

any structural anomaly of the group of neuron cell bodies associated with the eighth cranial nerve during embryogenesis; splits in later development to form the cochlear and vestibular ganglia (Mammalian Phenotype Ontology, MP_0003703)

Genes (15):
FGFR2 PAX2 CHD7 CHRD ERBB4 POU4F3 MCOLN3 FGF3 NTF3 HOXA1 ALDH1A2 SIX1 TBX1 SHH RDH10

Link: http://www.informatics.jax.org/searches/Phat.cgi?id=MP:0003703
